microRNA set: gland morphogenesis
Species: Homo sapiens
Database: miEAA, miRPathDB GO Biological process mature

microRNAs (26):
- hsa-miR-124-3p
- hsa-miR-125b-5p
- hsa-miR-127-3p
- hsa-miR-130a-3p
- hsa-miR-1321
- hsa-miR-133b
- hsa-miR-135a-5p
- hsa-miR-140-5p
- hsa-miR-145-5p
- hsa-miR-199a-5p
- hsa-miR-200a-3p
- hsa-miR-200c-3p
- hsa-miR-203a-3p
- hsa-miR-206
- hsa-miR-21-5p
- hsa-miR-29a-3p
- hsa-miR-29b-3p
- hsa-miR-34a-5p
- hsa-miR-4667-5p
- hsa-miR-4700-5p
- hsa-miR-4739
- hsa-miR-4756-5p
- hsa-miR-488-5p
- hsa-miR-574-3p
- hsa-miR-8089
- hsa-miR-9-5p
